GO term: establishment of blood-brain barrier
Species: Danio rerio
Database: Gene Ontology annotations
Description: Establishment of the barrier between the blood and the brain. The cells in the brain are packed tightly together preventing the passage of most molecules from the blood into the brain. Only lipid soluble molecules or those that are actively transported can pass through the blood-brain barrier.
Identifier: GO:0060856
Synonyms: establishment of BBB; establishment of blood/brain barrier
Parent terms: is a cell development; part of central nervous system development
Child terms with annotated genes: establishment of endothelial blood-brain barrier (2); establishment of glial blood-brain barrier (1)
Aspect: biological process
Evidence codes: IBA biological aspect of ancestor; ISS sequence or structural similarity

Genes annotated directly (3):
- lsr (lipolysis stimulated lipoprotein receptor): involved in, IBA
- mfsd2aa (MFSD2 lysolipid transporter A, lysophospholipid a): involved in, ISS
- mfsd2ab (MFSD2 lysolipid transporter A, lysophospholipid b): involved in, ISS

Further genes annotated to more specific terms (3):
tnfrsf21, tnfrsf19, fmnl2b
